# Metastatic Neoplasm

Organism: Homo sapiens
Source: Enrichr library DisGeNET
Set type: genes associated with a disease
Resource: https://www.disgenet.org

Genes (542):
TACR1, DNAH8, SRCIN1, MIR34A, CAB39, PIK3CD, SMN2, ARF6, PCAT1, SERPINA1, ELAVL2, SATB2, HTC2, RAB37, ZEB2, JARID2, CPS1-IT1, MST1R, AKT1, MIR448, MTDH, TAC1, PRDM14, MIR508, ZEB1,
PTN, SPHK1, SQSTM1, CCL18, MIR598, FSIP1, ALK, SHH, MIR210, MIR455, TP53INP1, FUS, VIM, EDN1, CCL28, FOXO3, RPL34, MIR551B, GPSM2, MAD2L1, AKT2, SEMA6A, PRDM1, BCL2L10, PRRX2,
TNFSF12, HAGLR, STEAP4, XPR1, EEF1A2, RASAL2, MIR379, EPB41L3, HIF1A, RRM2B, DKK1, ESR1, SOCS1, LYPD5, NOTCH3, TRIM3, CUL1, XIST, BMP2, MTUS1, MIR216A, LIMK1, LASP1, MMP7, CD44,
CCDC178, NOX4, IL6, ERP29, CT45A1, CDK4, BRAF, SYNE2, MIR504, MIR503, CDKN1A, MIR125A, KRAS, MYL9, CCAT1, PTX3, UBAP2L, STAT3, MIR373, HOTTIP, TYMS, CD83, AR, KLK3, TNF,
NSD2, MIR211, RTN4R, MIR146B, MIR675, KISS1, NOTCH1, MIR616, MIR646, PIK3CB, MIR29B1, MIR93, MET, EN2, TSPAN2, MYDGF, TWIST1, DCSTAMP, HGF, CD200R1, MIR219A1, CAV1, KPNA4, ALDH1A1, FSD1,
CXCR2, HELLS, USP22, MTCO2P12, FOXF2, PPP2CB, PSAT1, LOXL2, ITK, RUNX3, CRNDE, HMGA2, F2RL2, MIR500A, SERPINF1, MDK, MIR122, SOX4, HDAC7, NUSAP1, ZNF217, ADGRF5, MIR320A, MIIP, TXN,
MIR542, IQGAP1, MMP2, VEGFA, MCAM, EPHB4, TFAP2C, SNHG1, TNFAIP2, COPS5, BRD2, MIR217, HSPA5, PARD3, FSD1L, OVOL2, NUBPL, MIR126, LDHA, SERPINB2, SIRT7, MIR33A, SCNN1B, VEGFD, PDCD1,
IL25, CALR, SIRT1, PAX9, SCAI, MIR137, HMGA1, KIF26B, MIR449A, MYCN, CXCL8, MIR10A, ZEB1-AS1, NCK1, PRKAB2, AURKA, FBXO8, CBLL2, SYNPO2, SKA1, MIR612, MIR186, KIT, SHCBP1, WNT3A,
ERBB2, LGALS9, LGR4, SHARPIN, MIR23A, HSPB3, ADAM10, MIR203A, CDC42, HOXB7, CTBP2, MIR708, NTRK3, CPEB2, BRCA1, MDM2, ARTN, KHSRP, STMN1, L1CAM, AJAP1, NMU, PTGS2, LGALS3, ROR2,
MIR30B, EHMT2, TIPE2, AXL, MUL1, HNRNPM, PCDHB9, WFDC2, PPFIA1, FGFR1, IGF1R, S100A4, MIR142, MCRS1, LRP1B, PIK3R1, CXCL12, PGF, BCL2, MIR200B, AIM2, RNF183, MIR183, HAND2-AS1, PTPRC,
BAD, HIC1, KRT19, TLE5, MIR214, KLF4, MTA3, EZR, USP7, XRCC3, KDM3A, GGNBP2, MIR200C, SPRY4-IT1, ITGA5, ATM, CCL5, EPAS1, MIR223, UCA1, CISD2, MIR29A, NDRG1, BIRC3, CXCL5,
TNFAIP1, ACTN4, ZNF703, TNFSF10, MIR130A, DUSP2, SLC22A3, SMN1, LMO1, MIR491, ALCAM, MIR107, KLF17, EPHB2, PTK2, SMUG1, MT-CO2, RTRAF, AGER, SCLC1, IFITM2, CXCR4, LYPD3, FGFR4, RCC2,
HSPB1, MIR661, NCAM1, TUG1, PCDH8, LAMC2, FSTL1, ZFAS1, ADAMTS9, CD276, CEMIP, MIR429, FZD7, CCR1, MIR15A, MIR372, NES, PLXNB1, SEMA3C, IGF1, RRM2, MIMS2, MACF1, SPARC, FOSL1,
PBK, MMP3, FUT8, LOX, ROS1, VAV2, S100A7, HMGCS2, MAPK3, FST, MIR25, PART1, GAS5, PNPLA2, NPEPPS, SPP1, VCAN, PRKN, PTP4A3, TRIM25, MIR143, CAPNS1, FOXA1, RAC3, EPS15,
GATA3, ADAM9, AQP5, LGMN, EGFR, SLC38A7, SMR3B, MKNK1, NUAK1, PPARGC1A, MIR193A, MALAT1, MIR451A, SLC12A5, CTCF, LINC00673, SESN2, NHERF1, LOC110806263, MIR330, ATOH1, CDX2, HSPB2, GATA6, ZIC2,
MIR489, MIR29B2, FUT4, CYBB, CCDC66, ENO1, S100A14, ZBTB7A, CREB3L1, BCAR4, MUC1, CEBPB, UBR5, XRN2, SNHG12, SATB1, TP53, MIRLET7E, MIR424, HOXA11-AS, PDPN, PLAG1, YBX1, TAFAZZIN, PSMD10,
PAK1, COPS6, GLI1, KCTD11, APRT, PROS1, MIAT, EZH2, WNT10B, PRPF31, WDR5, MIR30A, ZG16B, S100A7A, CD200, LGALS1, MOK, EIF2AK2, LY6E, MMP9, EFEMP2, LINC00052, SNAI1, NME2, DUSP10,
EPCAM, PDK4, DDAH1, THBS1, IQGAP3, MIR212, MIR1297, MIR425, SETBP1, MIR2392, MIR423, SLC38A3, SLU7, MMP1, TPD52, APCDD1, PON2, CASC2, BSG, SPINK13, MYC, PVT1, PRMT9, GRIA3, MIR15B,
PEBP1, ABCB5, MIR21, ACP1, EGF, FOXM1, PRSS3, HNRNPK, CD82, MACC1, PAK4, LGR5, CTHRC1, MAPK1, MIR145, SET, RAC1, MIR99B, NRAS, PTEN, MFAP1, TFDP1, FOXR2, HNF1A-AS1, RPS6KA3,
IL17RB, GFI1, SMAD4, RUFY3, IFNAR1, MYD88, HOTAIR, HYCC1, MME, MAP3K7, STIM1, ETS1, PIK3CG, BMP4, EGR3, MTA1, MIR1324, NR2C2, CDCP1, MIR196B, STC1, NMI, C2CD5, CHRDL1, FERMT1,
CD274, ELF3, FOXO1, MIR30E, TSPAN7, BRD4, MIR497, HAX1, RPSA, GDF15, RNF125, CTCFL, COL5A1, MIR187, NRG1, MIR382, ITIH5, EPHB6, ARHGEF1, DHX32, GJA8, SERPINE1, PLOD2, VTCN1, TPT1,
MEG3, SLPI, PPARA, NME1, TGFB1, ETV5, PIK3CA, ILF3, MIR182, HMMR, TNFSF12-TNFSF13, SOX2, MIR384, TIPE3, MIR210HG, HMGB1, CLDN1
